# ZBED9 (SCAN domain containing 3)

Organism: Homo sapiens
Source: ChEA3 tissue library, colon
Content: genes co-expressed with the factor in samples of this tissue

Co-expressed genes (300):
HES7, CTC1, TMC5, SNHG32, SIAE, C19orf48P, RP11-701H24.9, GNL3, TMEM107, UBAP2, CDC5L, RABGGTB, ZNF75A, HINT3, EIF4A2, CSKMT, FCGR2A, KLF15, RBMX, TAF1D, NOP56, RPL21, RPL23A, CCAR1, BLTP3A,
CCNL1, NOP58, FSD2, NPM1P14, COX7C, TRO, GDF7, DDX39B, CH17-125A10.1, RP11-514O12.4, SETP5, PDIA3P1, KCNAB1, ZNF638, RPL7P21, RACK1, ISLR2, IL6STP1, DPP9, RP11-172F4.2, PDCD6IPP1, DKC1, UST, RPL37P21, RP11-536P16.8,
RP11-598F17.2, RP3-380C13.2, TRMT112P5, TAAR7P, AC007274.2, LINC03052, RBMY3AP, RP11-473E1.1, H2ACP1, RP13-146A14.1, RP4-655L22.5, RP11-213L8.1, RP11-552E4.4, RP11-726G23.6, RP11-790L1.3, SNRPFP3, AB019438.66, AC004866.1, AC005042.1, AC005176.1, AC005176.3, AC006133.3, AC006499.9, AC007274.5, AC007322.5,
AC008622.1, AC008641.1, AC009121.1, AC010154.2, AC010518.3, AC011380.1, AC012363.1, AC015818.6, AC016734.1, AC018902.1, AC022210.1, AC023274.4, AC026449.1, AC055866.1, AC063956.1, AC063956.2, AC069157.1, AC069499.1, AC073130.2, AC097463.2, AC098784.1, AC104581.1, AC105009.1, AC137675.1, AF196972.10,
AL049872.1, AL135842.1, AL138751.1, AL158839.1, AL162426.1, AL356135.1, AP000350.8, AP001888.1, BTG4P1, CDY12P, CDY13P, CDY15P, CDY8P, CH17-184J24.2, CH17-184J24.3, CH17-184J24.4, CH17-184J24.5, CH17-220P3.1, CH17-220P3.2, CH17-220P3.3, CH17-223I5.7, CR759815.1, CR847794.1, CT476828.1, CT476828.10,
CT476828.12, CT476828.13, CT476828.14, CT476828.15, CT476828.16, CT476828.17, CT476828.18, CT476828.19, CT476828.2, CT476828.23, CT476828.24, CT476828.25, CT476828.3, CT476828.4, CT476828.6, CT476828.7, CT476828.8, CT476828.9, CTA-125H2.3, CTD-2057D4.2, CTD-2151L9.2, CTD-2194M22.1, CTD-2526L21.2, CTD-3093M3.1, CYP3A137P,
CYP3A54P, DEFB105B, DEFB113, DNAJC19P2, FAM90A22, GNG5P1, GPM6BP1, GPM6BP2, GPM6BP3, GU182338.2, GU182339.6, GU182343.5, GU182351.11, GU182354.3, GU182358.3, HLA-DQB3, HLA-N, HPRT1P3, HSFY7P, HSFY8P, IGHD1-1, IGHD1-14, IGHD1-20, IGHD1-26, IGHD1-7,
IGHD1OR15-1A, IGHD1OR15-1B, IGHD2-21, IGHD2OR15-2A, IGHD2OR15-2B, IGHD3OR15-3A, IGHD3OR15-3B, IGHD4-11, IGHD4-17, IGHD4-23, IGHD4-4, IGHD4OR15-4A, IGHD4OR15-4B, IGHD5-12, IGHD5-18, IGHD5-24, IGHD5-5, IGHD5OR15-5A, IGHD5OR15-5B, IGHD6-13, IGHD6-19, IGHD6-25, IGHD6-6, IGHD7-27, IGHV1OR16-2,
IGHVII-1-1, IGHVII-15-1, IGHVII-46-1, IGHVII-49-1, IGHVII-62-1, IGHVII-67-1, IGHVIII-22-2, IGHVIII-25-1, IGHVIII-26-1, IGHVIII-5-2, IGHVIII-67-2, IGHVIII-67-3, IGKV3-34, IGKV3D-34, IGLV3-31, KRT18P53, KRTAP19-10P, KRTAP19-11P, KRTAP19-9P, KRTAP9-10P, MTCO1P44, MTCO3P46, MTND1P1, MTND2P3, MTND4LP25,
NMTRS-TGA3-1, OR4X7P, OR8I4P, PNPLA4P1, PRAMEF28P, PRELID3BP2, RBBP4P6, REXO1L10P, REXO1L11P, RP1-197O17.3, RP1-66C13.1, RP1-66C13.2, RP11-1118M6.2, RP11-1236K1.11, RP11-139F9.1, RP11-144A16.4, RP11-145M9.2, RP11-147B8.3, RP11-157B13.1, RP11-157B13.10, RP11-157B13.14, RP11-22K10.1, RP11-23E10.5, RP11-248E9.4, RP11-27G13.5,
RP11-295P22.3, RP11-296L20.1, RP11-309H21.4, RP11-31A23.1, RP11-324E6.8, RP11-32B5.4, RP11-331O9.2, RP11-344N17.2, RP11-366N18.5, RP11-373F14.2, RP11-390C19.1, RP11-395E19.5, RP11-408E5.8, RP11-432M8.4, RP11-443C10.3, RP11-450H5.4, RP11-467N20.11, RP11-467N20.6, RP11-467N20.7, RP11-467N20.8, RP11-483E23.10, RP11-483E23.12, RP11-483E23.5, RP11-483E23.7, RP11-490P13.2,
RP11-492L8.1, RP11-536P16.11, RP11-550A9.1, RP11-564H18.1, RP11-566H16.1, RP11-586K12.7, RP11-609L23.3, RP11-651H2.1, RP11-657G5.2, RP11-733D4.2, RP11-809F4.4, RP11-932O9.3, RP4-608O15.4, RP5-1014O16.9, RP5-1021I20.7, RP5-1174J21.1, RP5-905H7.6, RP6-166C19.12, RP6-166C19.13, RP6-166C19.15, RP6-166C19.16, RP6-166C19.17, RP6-166C19.18, RP6-166C19.19, RP6-166C19.20
